positive regulation of wound healing
Gallus gallus, Gene Ontology annotations

Any process that increases the rate, frequency, or extent of the series of events that restore integrity to a damaged tissue, following an injury.

Identifier: GO:0090303
Parent terms: is a regulation of wound healing; is a positive regulation of response to wounding
Regulates: positively regulates wound healing
Child terms with annotated genes: positive regulation of blood coagulation (11); positive regulation of vascular wound healing (2); positive regulation of wound healing, spreading of epidermal cells (4)
Aspect: biological process
Evidence codes: IEA electronic annotation; ISS sequence or structural similarity

Genes annotated directly (1):
- ANXA1 (annexin A1): involved in, IEA; ISS

Genes annotated directly: involved in, IEA (12):
TMEM97, ITGB1, WISP1, ARFGEF1, PRKCE, KANK1, OPN5, MYLK, ADRA2A, HRAS, DMTN, HBEGF

Further genes annotated to more specific terms (17):
NFE2L2 HPSE ST3GAL4 A0A8V0XX09 F2 RREB1 CD36 SERPINF2 HRG F3 FERMT1 THBS1 MTOR EMILIN2 FERMT2 ANO6 SMOC2
